# GGUUGGG

Organism: Rattus norvegicus
Source: miEAA, miRBase Seed family mature

microRNAs (1):
- rno-miR-92a-1-5p
